microRNA set: GGUGCGG
Species: Rattus norvegicus
Database: miEAA, miRBase Seed family mature

microRNAs (1):
- rno-miR-675-5p
